# Skeletal muscle - Macrophages (cell type enriched in tissue)

Organism: Homo sapiens
Source: Human Protein Atlas

Genes (174):
PLTP, FCGR2A, IRF8, PIK3AP1, GPR34, NCKAP1L, C1QA, SIGLEC14, NXF3, TPSB2, PARVG, IFI30, IL10, IL12RB1, CD53, RBM47, MS4A4A, ALOX5AP, FBP1, IKZF1, FCGR2B, ARRB2, LST1, PIK3R5, ZC3H12D,
CD163, HCK, CD37, EBI3, AIF1, LYVE1, TLR6, CARD9, GPR183, DOCK2, MS4A6A, SIRPB2, LGMN, VSIG4, STAB1, CPA3, IL16, SASH3, PTPN6, BANK1, LAPTM5, MFSD1, MYO7A, EMB, GNA15,
WAS, SIGLEC16, MS4A4E, CD14, HAVCR2, NCF4, BCAT1, CD84, SPI1, LILRB4, CD209, C1QC, MS4A14, ACP5, TNFSF13, PLEK, IRF5, GPR132, CCR1, ADAP1, VIT, C1QB, SELPLG, ARHGAP4, TIPE2,
CD33, HCST, SLCO2B1, LCP1, FUOM, MRC1, GBGT1, LY86, TFEC, ARHGAP30, GPBAR1, PRSS36, FCER1G, CFP, CSF1R, CORO1A, RNASE1, HCLS1, VAV1, SLC37A2, LPAR5, PTAFR, CD68, FOLR2, APBB1IP,
TNFSF8, FERMT3, TPSAB1, SCIMP, RNASE6, SIGLEC7, PPL, CD4, CLEC7A, CSF2RA, DOK2, FCGR2C, BATF, IQGAP2, ITGAM, CLEC4G, TRIM14, CCDC88B, SIGLEC9, FPR3, SLA, FGD2, LILRB5, LAIR1, CRYBB1,
VAMP8, TBXAS1, SIGLEC1, EVI2A, MPEG1, GBA1, GPR65, PSTPIP1, SYK, TSKU, CD300C, ARHGAP45, UNC93B1, VENTX, TMC8, C3AR1, TYROBP, ADORA3, FCGR3A, F13A1, TMEM150B, CLEC10A, ARL11, SIGLEC11, C5AR2,
MS4A7, IL10RA, SNX20, CDO1, ITGB2, EMILIN2, FCGBP, CD180, SLC7A7, RENBP, CYTH4, MARCO, OTULINL, TNFRSF11A, ANPEP, ST14, KYNU, RPP25, KCNQ1, TMIGD3, CD86, MSR1, CYBB, BTK
